Relations of Homo sapiens DEGS2 in MSigDB transcription factor motif sets, through Pathway Commons

DEGS2 has its expression controlled by PAX2; TCF3.